# regulation of cell cycle

Organism: Drosophila melanogaster
Source: Gene Ontology annotations
Aspect: biological process
Evidence codes: IBA biological aspect of ancestor; IEA electronic annotation; IGI genetic interaction; IMP mutant phenotype; ISS sequence or structural similarity; TAS traceable author statement

Any process that modulates the rate or extent of progression through the cell cycle.

Genes annotated directly (27):
- ida (imaginal discs arrested): involved in, TAS PMID:14616073
- Kmn1 (kinetochore Mis12-Ndc80 network component 1): involved in, IMP PMID:24626182
- dally (division abnormally delayed): involved in, IMP PMID:11801730
- gnu (giant nuclei): involved in, TAS PMID:11514446; IMP PMID:12756181
- gig (gigas): involved in, IMP PMID:10052455; IMP PMID:11348591; IBA
- rux (roughex): involved in, IMP PMID:11027291
- grp (grapes): involved in, IMP PMID:12919679
- Hrs (Hepatocyte growth factor regulated tyrosine kinase substrate): involved in, IGI with Stam PMID:24718108
- Grip84 (Gamma-tubulin ring protein 84): involved in, IMP PMID:17068266
- Grip71 (Grip71): involved in, IMP PMID:17068266
- trbl (tribbles): involved in, IMP PMID:10850493
- Septin2 (Septin 2): involved in, IGI with Septin5 PMID:24433211
- Dp (DP transcription factor): involved in, IMP PMID:10887081; IMP PMID:9271122; IEA
- Gadd45 (Growth arrest and DNA damage-inducible 45): involved in, IEA; IBA
- Septin5 (Septin 5): involved in, IGI with Septin2 PMID:24433211
- mr (morula): involved in, TAS PMID:14616073
- mars (mars): involved in, IMP PMID:15922738
- E2f1 (E2F transcription factor 1): involved in, IMP PMID:9271122
- Pten (Phosphatase and tensin homolog): involved in, IMP PMID:23853709; IBA
- cmet (CENP-meta): involved in, IMP PMID:24626182
- neb (nebbish): involved in, IMP PMID:9230081
- gammaTub23C (gamma-Tubulin at 23C): involved in, IMP PMID:17068266
- Stam (Signal transducing adaptor molecule): involved in, IGI with Hrs PMID:24718108
- Mnt (Mnt): involved in, IMP PMID:16055719
- Rab3-GEF (Rab3 GDP-GTP exchange factor): involved in, ISS
- Tsc1 (Tsc1): involved in, IMP PMID:11348591; IBA
- tll (tailless): involved in, IMP PMID:19084514

Genes annotated directly: involved in, IBA (10):
- aly (always early)
- Cdk7 (Cyclin-dependent kinase 7)
- CG17698 (uncharacterized protein)
- CkIIalpha (casein kinase IIalpha)
- CSN5 (COP9 signalosome subunit 5)
- Diap1 (Death-associated inhibitor of apoptosis 1)
- Diap2 (Death-associated inhibitor of apoptosis 2)
- Jra (Jun-related antigen)
- mip130 (Myb-interacting protein 130)
- slmb (supernumerary limbs)

Genes annotated directly: involved in, IEA (15):
Cdk12, Cdk2, Cdk4, Cdk8, Cdk9, CG6191, CG6800, CG7236, CycJ, dap, Eip63E, gpp, Pitslre, Rbf, Rbf2

Complexes and other annotated entities (5):
- CKM complex: involved in, IEA
- Cyclin K-CDK12 complex: involved in, IEA
- Cyclin-dependent protein kinase-activating kinase complex: involved in, IEA
- General transcription factor TFIIH complex: involved in, IEA
- Positive transcription elongation factor B complex: involved in, IEA

Further genes annotated to more specific terms (243):
tum, mei-41, Sos, sti, RhoGEF2, Bruce, Tctp, RecQ5, Mcm10, Rad9, CG8142, Nup44A, nuf, mus101, Abi, mir-10404-5, flw, Rad1, APC10, CG13599, Cdk5, aurA, png, RfC4, elgi,
CycG, SNF4Agamma, mi, Cp110, dpn, mor, ncd, Rae1, mus304, ase, Nprl2, CG15237, Gcn2, CG10336, Xpd, dgt5, CG7420, Nek2, CG5181, l(2)dtl, Mad1, Mfap1, Sin3A, Cdk1, nej,
Rca1, Alms1a, asun, pch2, Dsor1, Sptz, N, COX5A, vih, armi, asl, nerfin-1, barr, CG15564, dsx-c73A, lok, scra, Mms19, Pi3K92E, Su(H), CG10177, Cdc23, Mad, esg, timeout,
ptc, Wee1, Aven, fzr, mre11, tefu, Fbxo42, ac, CG11839, Pp4-19C, mir-10404-1, mad2, Mnn1, CycE, Egfr, Prp38, wg, Fmr1, pzg, shtd, BubR1, CG31612, mir-10404-4, PolE2, Rcc1,
Rif1, plu, chb, bru1, stg, Fancd2, Mps1, chif, nerfin-2, REG, wrd, Cap-D2, Cdc2rk, aurB, fbl, CG30291, p53, tws, 14-3-3epsilon, APC7, Myt1, fzy, SuUR, nopo, Gorab,
puc, Wdr62, Sap30, B52, Ran, Z600, sc, Cap-D3, ago, Cap-G, SMC2, mTor, mio, CG33288, rod, mus81, brm, ex, Dhc64C, otu, Capr, caup, Cdc16, dgt6, CHES-1-like,
pbl, gwl, Set8, Delta, knrl, dup, CG43295, nenya, l(3)mbt, ci, Haspin, Cdc7, Slik, endos, Zwilch, ssp, cv-c, dgt3, p115, Cdc27, Moe, Skp2, Chro, CycD, mir-10404-2,
vilya, Caf1-55, CG9578, mir-252, mnb, glu, Asciz, Invadolysin, mir-8, CycA, twe, dgt4, CG9135, bora, Claspin, geminin, mtrm, pum, E2f2, Bub1, CG3793, crol, Lpin, hh, Rad17,
Mnat9, CG6770, APC4, ben, CG10738, CG15602, cnn, Smr, Lis-1, sub, cana, smo, Mos, tim, Aos1, Iml1, narya, vg, mora, Bub3, sgg, PEK, SkpA, Zw10, SAK,
lmgA, nbs, CG17816, mir-10404-3, Wdr81, Cul1, Hus1-like, Spindly, Brca2, Cdc14, Graf, Cap-H2, cindr, kni, Myb, Mgtor, Klp3A, Ntan1

Identifier: GO:0051726
Synonyms: cell cycle modulation; cell cycle regulation; control of cell cycle progression; modulation of cell cycle progression; regulation of cell cycle progression; regulation of progression through cell cycle
Parent terms: is a regulation of cellular process
Regulates: regulates cell cycle
Child terms with annotated genes: regulation of mitotic cell cycle (171); regulation of cell cycle process (208); negative regulation of cell cycle (91); positive regulation of cell cycle (79); regulation of meiotic cell cycle (19)
